Gene set: Freund's Adjuvant
Species: Homo sapiens
Database: Harmonizome dataset CTD Gene-Chemical Interactions
Link: http://ctdbase.org/detail.go?type=chem&acc=D005620
Set type: chemical
Association: gene-chemical associations by manual literature curation
Measurement: association by literature curation

Genes (35):
CALCA, CASP1, CASP3, CCL2, COL2A1, CP, CRP, CSF2, FOS, FSHB, HP, HTR2A, HTR7, IL10, IL17A, IL1B, IL2, IL4, IL6, LEP, LHB, MPO, NOS2, P2RX4, P2RX7,
PDYN, PROKR1, PTGS2, PYCARD, TAC1, TGFB1, THPO, TNF, TRPV1, VEGFA
